GO term: chromosome, centromeric region
Species: Homo sapiens
Database: Gene Ontology annotations
Description: The region of a chromosome that includes the centromeric DNA and associated proteins. In monocentric chromosomes, this region corresponds to a single area of the chromosome, whereas in holocentric chromosomes, it is evenly distributed along the chromosome.
Identifier: GO:0000775
Synonyms: centromere complex; chromosome, centric region
Parent terms: is a chromosomal region
Child terms with annotated genes: condensed chromosome, centromeric region (174); pericentric heterochromatin (34); chromosome, centromeric core domain (6)
Aspect: cellular component
Evidence codes: IBA biological aspect of ancestor; IDA direct assay; IEA electronic annotation; ISS sequence or structural similarity; NAS non-traceable author statement; TAS traceable author statement

Genes annotated directly (34):
- BIRC5 (baculoviral IAP repeat containing 5): located in, IDA PMID:11084331; IDA PMID:11516652; IDA PMID:16291752; IDA PMID:16322459; 1 more
- C9orf78 (chromosome 9 open reading frame 78): located in, IDA PMID:35167828; IEA
- CBX1 (chromobox 1): located in, IDA PMID:8287692
- CBX3 (chromobox 3): part of, IDA PMID:10504293
- CDCA5 (cell division cycle associated 5): located in, TAS
- CDCA8 (cell division cycle associated 8): is active in, IBA | located in, IDA PMID:15260989; IEA
- CDK11B (cyclin dependent kinase 11B): is active in, IDA PMID:24436071; IDA PMID:38019613 | located in, IEA
- CENPA (centromere protein A): located in, IDA PMID:11084331; IDA PMID:27499292; TAS PMID:7962047; IEA
- CENPB (centromere protein B): located in, IDA PMID:11084331; IDA PMID:11682612; IDA (existence overlaps mitotic metaphase; existence overlaps mitotic anaphase) PMID:2022189; IEA
- CENPE (centromere protein E): located in, IDA PMID:11084331; IDA (existence overlaps mitotic metaphase) PMID:2022189; IDA PMID:26321640; IEA
- CENPF (centromere protein F): is active in, IBA | located in, IDA PMID:11084331; IDA PMID:7542657; IDA PMID:7651420; IEA
- CENPT (centromere protein T): located in, IDA PMID:21695110; IEA
- CENPV (centromere protein V): is active in, IEA | located in, IEA
- CENPW (centromere protein W): located in, IDA PMID:19533040; IEA
- CTCF (CCCTC-binding factor): located in, IDA PMID:18550811; IDA PMID:26321640; IEA
- DAPK3 (death associated protein kinase 3): located in, IDA PMID:38009294; IEA
- DAXX (death domain associated protein): located in, IEA | part of, IDA PMID:10504293
- DSCC1 (DNA replication and sister chromatid cohesion 1): is active in, IBA | located in, IDA PMID:16682347
- ERCC6L2 (ERCC excision repair 6 like 2): located in, IDA PMID:37014751; IEA
- FIRRM (FIGNL1 interacting regulator of recombination and mitosis): located in, IDA PMID:34260926; IEA
- HJURP (Holliday junction recognition protein): is active in, IBA | located in, IDA PMID:19410544; IEA
- INCENP (inner centromere protein): located in, IDA PMID:11084331; IDA PMID:16239925; IEA
- KIF2C (kinesin family member 2C): located in, IDA PMID:14960279; IEA
- LUZP1 (leucine zipper protein 1): located in, IDA PMID:38009294; IEA
- MIS18A (MIS18 kinetochore protein A): is active in, IBA | located in, NAS PMID:38951710; IEA
- MIS18BP1 (MIS18 binding protein 1): is active in, IBA | located in, NAS PMID:38951710; IEA
- NDC80 (NDC80 kinetochore complex component): located in, TAS PMID:9315664
- NOAZFP (nucleolar atypical zinc finger): located in, IDA PMID:10593942; IEA
- OIP5 (Opa interacting protein 5): is active in, IBA | located in, NAS PMID:38951710; IEA
- PPP2R1A (protein phosphatase 2 scaffold subunit Aalpha): located in, IDA PMID:16580887; IEA
- PPP2R5C (protein phosphatase 2 regulatory subunit B'gamma): located in, IDA PMID:16580887; IEA
- SGO1 (shugoshin 1): located in, IDA PMID:16682347; IEA | part of, IDA PMID:24055156
- SGO2 (shugoshin 2): located in, IDA PMID:17485487; IEA
- SMC1A (structural maintenance of chromosomes 1A): located in, TAS

Genes annotated directly: located in, IEA (45):
- AURKB (aurora kinase B)
- AURKC (aurora kinase C)
- CBX5 (chromobox 5)
- CDK11A (cyclin dependent kinase 11A)
- CENPC (centromere protein C)
- CENPI (centromere protein I)
- CENPK (centromere protein K)
- CENPL (centromere protein L)
- CENPO (centromere protein O)
- CENPP (centromere protein P)
- CENPQ (centromere protein Q)
- CENPS (centromere protein S)
- CENPX (centromere protein X)
- DNMT3A (DNA methyltransferase 3 alpha)
- ERCC6L (ERCC excision repair 6 like DNA helicase)
- FLYWCH1 (FLYWCH-type zinc finger 1)
- FMR1 (fragile X messenger ribonucleoprotein 1)
- ITGB3BP (integrin subunit beta 3 binding protein)
- KAT7 (lysine acetyltransferase 7)
- LRWD1 (leucine rich repeats and WD repeat domain containing 1)
- MAD2L1 (mitotic arrest deficient 2 like 1)
- MEIKIN (meiotic kinetochore factor)
- MIS12 (MIS12 kinetochore complex component)
- NCAPD3 (non-SMC condensin II complex subunit D3)
- NEK2 (NIMA related kinase 2)
- NGDN (neuroguidin)
- NSMCE1 (NSE1 component of SMC5/6 complex)
- PKHD1 (PKHD1 ciliary IPT domain containing fibrocystin/polyductin)
- PLK1 (polo like kinase 1)
- PPP2CA (protein phosphatase 2 catalytic subunit alpha)
- PPP2CB (protein phosphatase 2 catalytic subunit beta)
- PPP2R5A (protein phosphatase 2 regulatory subunit B'alpha)
- RCC2 (regulator of chromosome condensation 2)
- REC8 (REC8 meiotic cohesin complex component)
- SMC1B (structural maintenance of chromosomes 1B)
- SMC4 (structural maintenance of chromosomes 4)
- SMC6 (structural maintenance of chromosomes 6)
- STAG3 (STAG3 cohesin complex component)
- SUV39H1 (SUV39H1 histone lysine methyltransferase)
- SUV39H2 (SUV39H2 histone lysine methyltransferase)
- SYCP1 (synaptonemal complex protein 1)
- SYCP2L (synaptonemal complex protein 2 like)
- TOP2A (DNA topoisomerase II alpha)
- UVRAG (UV radiation resistance associated)
- ZW10 (zw10 kinetochore protein)

Genes annotated directly: located in, TAS; IEA (7):
- WAPL (WAPL cohesin release factor)
- STAG1 (STAG1 cohesin complex component)
- PDS5A (PDS5 cohesin associated factor A)
- RAD21 (RAD21 cohesin complex component)
- PDS5B (PDS5 cohesin associated factor B)
- STAG2 (STAG2 cohesin complex component)
- SMC3 (structural maintenance of chromosomes 3)

Genes annotated directly: located in, ISS; IEA (4):
- FBXO47 (F-box protein 47)
- SKP1 (S-phase kinase associated protein 1)
- HELLS (helicase, lymphoid specific)
- SYCP3 (synaptonemal complex protein 3)

Complexes and other annotated entities (1):
- CENP-A recruiting complex: located in, NAS PMID:38951710

Further genes annotated to more specific terms (155):
H3Y2 CENPU H4C1 SKA2 KNL1 EZH2 ORC2 NUF2 HSF1 CHMP4BP1 MTBP ZNF618 AHCTF1 BUB3 CDT1 PLK3 SYCP2 PLK5 KDM4D CHMP4A CHMP5 PMF1 NUP85 CLASP1 DCTN4
CHMP4B KMT5C ACTL6B CLIP1 TTK KDM4A ZNF207 KNSTRN CHAMP1 CENPH H3-3A NUP107 SIN3A PLK2 PINX1 TRAPPC12 BOD1 KIF22 DCTN2 SNAI1 FBXO28 SKA3 DNMT1 BUB1B ARID2
ACTL6A CLASP2 SPAG5 SKA1 PHF10 DCTN1 PPP1R12A SIRT6 IKZF1 SMARCD2 SMARCE1 CHMP1B ZNF512 GPATCH11 DYNC1LI1 CHMP6 HNRNPU AURKA CHMP4C NUP160 CHMP1A NUP37 CHMP3 XPO1 DYNC1LI2
BUB1 H2AC4 MACROH2A1 SMARCA4 KIF18A NDEL1 ZWILCH UHRF2 CHMP2A ZNF276 RASSF2 SPOUT1 PAFAH1B1 H3-5 KAT2B CFDP1 BAZ1B ATRX KNTC1 SS18L1 CENPM CEBPB TP53BP1 SEC13 SMARCC2
SPC25 GTF2B CHRAC1 MEAF6 SMARCD1 H3-7 KAT8 PBRM1 TEX14 DYNLL1 APC CCNB1 PSEN1 PRP4K ESCO2 DYNLT3 PHF2 MTCL1 DSN1 KDM4C BAZ1A CDC20 NDE1 SPC24 NCAPD2
ACTB SUMO3 G2E3 SUGT1 SPDL1 DYNC1I1 NUP98 SMARCC1 H3Y1 NCAPG NSL1 RANGAP1 CKAP5 SMARCB1 KAT5 MAD1L1 FBXW11 BRD7 CHMP2B CHMP7 TPR H2BC11 CENPN NUP133 PSEN2
NUP43 SEH1L ANAPC16 ZWINT SMARCA5
